Organism: Homo sapiens
Source: Rat Genome Database disease ontology annotations
Evidence codes: IAGP association of genotype and phenotype

Genes annotated directly (1):
- FLNA (filamin A): IAGP from ClinVar; IAGP PMID:15654694

Further genes annotated to more specific terms (4):
LOC107988032, MAP3K7, OFD1, SH3PXD2B

Disease: otopalatodigital syndrome spectrum disorder
A bone development disease characterized by typical facial anomalies and a generalized bone dysplasia with osteodysplastic changes with skeletal dysplasia developing as varying combinations and degrees of undertubulation of the long bones, cortical irregularity and campomelia. Most but not all subtypes are associated with mutations in FLNA on chromosome Xq28.
Identifier: DOID:0111782
Synonyms: fronto-otopalatodigital osteodysplasia; OPD spectrum disorder; OPSD; otopalatodigital spectrum disorder; OTOPALATODIGITAL SYNDROME
Parent terms: is a osteochondrodysplasia; is a Congenital Hand Deformities; is a Craniofacial Abnormalities
Child terms with annotated genes: otopalatodigital syndrome type 1 (2); otopalatodigital syndrome type 2 (1); frontometaphyseal dysplasia (2); Melnick-Needles syndrome (2); Frank-Ter Haar syndrome (1)
